GO term: response to oxidative stress
Species: Dictyostelium discoideum
Database: Gene Ontology annotations
Description: Any process that results in a change in state or activity of a cell or an organism (in terms of movement, secretion, enzyme production, gene expression, etc.) as a result of oxidative stress, a state often resulting from exposure to high levels of reactive oxygen species, e.g. superoxide anions, hydrogen peroxide (H2O2), and hydroxyl radicals.
Identifier: GO:0006979
Parent terms: is a response to stress
Child terms with annotated genes: response to reactive oxygen species (27); cellular response to oxidative stress (41)
Aspect: biological process
Evidence codes: IBA biological aspect of ancestor; IDA direct assay; IEA electronic annotation; IEP expression pattern; IMP mutant phenotype; ISS sequence or structural similarity

Genes annotated directly (19):
- catA (hypothetical protein): acts upstream of or within, IMP PMID:11004503; IDA PMID:29135990; IMP PMID:2921242 | involved in, IEA
- ptsA (6-pyruvoyltetrahydropterin synthase): involved in, IDA PMID:23433110
- DG1106 (Kelch repeat-containing protein): acts upstream of or within, IMP PMID:20670432
- gapA (IQGAP-related protein): acts upstream of or within, IEP PMID:12771188
- nola4 (DKCLD domain-containing protein): acts upstream of or within, IMP PMID:31717312
- sodB (superoxide dismutase): acts upstream of or within, IEP PMID:12913271
- yakA (DYRK family protein kinase): acts upstream of or within, IMP PMID:12134067; IMP PMID:20670432
- sodA (superoxide dismutase): acts upstream of or within, IEP PMID:12913271
- adprt1A (NAD+ ADP-ribosyltransferase): acts upstream of or within, IMP PMID:27021638
- alrA (aldehyde reductase): acts upstream of or within, IMP PMID:18990192
- sodC (superoxide dismutase): involved in, IEP PMID:12913271
- grxA (hypothetical protein): acts upstream of or within, IMP PMID:16678813
- prdx4 (thioredoxin peroxidase): involved in, IBA
- qdpr (dihydropteridine reductase): acts upstream of or within, IMP PMID:21871890
- sr (sepiapterin reductase): involved in, IDA PMID:23433110
- gchA (GTP cyclohydrolase I): involved in, IDA PMID:23433110
- rtoA (hypothetical protein): acts upstream of or within, IEP PMID:12771188
- dstC (signal transducer and activator of transcription family protein): involved in, IDA PMID:12771188
- catB (hypothetical protein): involved in, IEA; IBA

Genes annotated directly: involved in, IEA (5):
DDB_G0268884 DDB_G0269418 DDB_G0291145 poxA roco4

Genes annotated directly: acts upstream of or within, ISS (4):
DDB_G0278493 PNKP prdx5 sodE

Further genes annotated to more specific terms (39):
pkbA, DDB_G0277307, sod2, hspI, DDB_G0289141, DDB_G0279949, DDB_G0279951, mhcA, DDB_G0283649, sodD, adprt4, hspK, adprt1B, gsr, trrA, DDB_G0275755, DDB_G0272280, ccs, DDB_G0269270, DDB_G0291366, DDB_G0268192, DDB_G0279973, DDB_G0283759, hspL, DDB_G0269392,
DDB_G0271084, DDB_G0286613, pARTf, adcA, DDB_G0278063, DDB_G0285273, adprt3, DDB_G0276579, DDB_G0277349, efaAI, DDB_G0269260, sodF, DDB_G0269256, pARTg
